# geranylgeranyl diphosphate biosynthetic process

Organism: Bos taurus
Source: Gene Ontology annotations
Aspect: biological process
Evidence codes: IEA electronic annotation

The chemical reactions and pathways resulting in the formation of geranylgeranyl diphosphate.

Genes annotated directly: involved in, IEA (5):
FDPS GGPS1 HMGCR MVD PMVK

Identifier: GO:0033386
Synonyms: geranylgeranyl diphosphate anabolism; geranylgeranyl diphosphate biosynthesis; geranylgeranyl diphosphate formation; geranylgeranyl diphosphate synthesis
Parent terms: is a phospholipid biosynthetic process; is a terpenoid biosynthetic process; is a geranylgeranyl diphosphate metabolic process
